Organism: Rattus norvegicus
Source: MSigDB C2, Enrichment Map gene sets
Note: members projected from human orthologs

Genes (11):
- App (amyloid beta precursor protein)
- Col4a1 (collagen type IV alpha 1 chain)
- Col4a2 (collagen type IV alpha 2 chain)
- Col4a3 (collagen type IV alpha 3 chain)
- Col4a5 (collagen type IV alpha 5 chain)
- F2 (coagulation factor II, thrombin)
- F9 (coagulation factor IX)
- Plat (plasminogen activator, tissue type)
- Plau (plasminogen activator, urokinase)
- Plg (plasminogen)
- Serpine1 (serpin family E member 1)

Pathway: BIOCARTA_PLATELETAPP_PATHWAY
